# gingival bleeding

Organism: Homo sapiens
Source: Harmonizome dataset HPO Gene-Disease Associations
Set type: phenotype
Association: gene-phenotype associations by mapping disease genes to disease phenotypes
Measurement: association by data aggregation

Hemorrhage affecting the gingiva. (Human Phenotype Ontology, HP_0000225)

Genes (20):
- GP1BA (glycoprotein Ib platelet subunit alpha)
- LYST (lysosomal trafficking regulator)
- MPL (MPL proto-oncogene, thrombopoietin receptor)
- FGG (fibrinogen gamma chain)
- HPS1 (HPS1 biogenesis of lysosomal organelles complex 3 subunit 1)
- FERMT1 (FERM domain containing kindlin 1)
- SCARB2 (scavenger receptor class B member 2)
- ITGA2B (integrin subunit alpha 2b)
- F10 (coagulation factor X)
- WIPF1 (WAS/WASL interacting protein family member 1)
- ITGB3 (integrin subunit beta 3)
- F2 (coagulation factor II, thrombin)
- WAS (WASP actin nucleation promoting factor)
- ADAMTS2 (ADAM metallopeptidase with thrombospondin type 1 motif 2)
- GBA1 (glucosylceramidase beta 1)
- TET2 (tet methylcytosine dioxygenase 2)
- FGA (fibrinogen alpha chain)
- FGB (fibrinogen beta chain)
- MYD88 (MYD88 innate immune signal transduction adaptor)
- JAK2 (Janus kinase 2)

Link: http://compbio.charite.de/hpoweb/showterm?id=HP:0000225
